Golgi to plasma membrane protein transport
Danio rerio, FishEnrichr library Phenotype GeneRIF

Set type: genes linked to the term through PubMed papers that mention both

Genes (10):
- pi4k2b (phosphatidylinositol 4-kinase type 2 beta)
- tapt1b (transmembrane anterior posterior transformation 1b)
- sec24d (SEC24 homolog D, COPII coat complex component)
- stx16 (syntaxin 16)
- myo5b (myosin VB)
- gbf1 (golgi brefeldin A resistant guanine nucleotide exchange factor 1)
- rab10 (RAB10, member RAS oncogene family)
- rnf121 (ring finger protein 121)
- 192346
- cep83 (centrosomal protein 83)
